Organism: Xenopus laevis
Source: Gene Ontology annotations
Aspect: molecular function
Evidence codes: IEA electronic annotation; ISS sequence or structural similarity

Genes annotated directly (2):
- srd5a3.L (steroid 5 alpha-reductase 3 L homeolog): enables, IEA
- srd5a3.S (steroid 5 alpha-reductase 3 S homeolog): enables, IEA; ISS

GO term: polyprenal reductase activity
Catalysis of the reaction: ditrans,polycis-polyprenal+ H+ + NADPH = ditrans,polycis-dolichal+ NADP.
Identifier: GO:0160198
Parent terms: is a oxidoreductase activity, acting on the CH-CH group of donors, NAD or NADP as acceptor
